# GNF-PF-5061

Organism: Homo sapiens
Source: DGIdb

Targets (7):
- NPC1 (NPC intracellular cholesterol transporter 1): DTC
- MAPT (microtubule associated protein tau): DTC
- TARDBP (TAR DNA binding protein): DTC
- BAZ2B (bromodomain adjacent to zinc finger domain 2B): DTC
- RAB9A (RAB9A, member RAS oncogene family): DTC
- EHMT2 (euchromatic histone lysine methyltransferase 2): DTC
- RAPGEF3 (Rap guanine nucleotide exchange factor 3): DTC
